microRNA: gga-miR-1743
Species: Gallus gallus
Database: miRDB v6.0
Method: targets predicted by MirTarget, scored from 50 to 100; a score above 80 is most likely real

Predicted targets, score 80 to 90 (103):
- ABHD17C (abhydrolase domain containing 17C)
- ACTA2 (actin, alpha 2, smooth muscle, aorta)
- ACTB (actin, beta)
- ADM (adrenomedullin)
- ANKRD22 (ankyrin repeat domain 22)
- ARF4 (ADP ribosylation factor 4)
- ARHGAP21 (Rho GTPase activating protein 21)
- AUH (AU RNA binding methylglutaconyl-CoA hydratase)
- CAPN5 (calpain 5)
- CCPG1 (cell cycle progression 1)
- CEP78 (centrosomal protein 78)
- CFL2 (cofilin 2)
- CLPTM1L (CLPTM1 like)
- CNTN5 (contactin 5)
- COL15A1 (collagen type XV alpha 1 chain)
- COPB1 (coatomer protein complex subunit beta 1)
- CRIM1 (cysteine rich transmembrane BMP regulator 1)
- DPP7 (dipeptidyl peptidase 7)
- EGFR (epidermal growth factor receptor)
- ELF1 (E74 like ETS transcription factor 1)
- EPB41 (erythrocyte membrane protein band 4.1)
- EPB41L4B (erythrocyte membrane protein band 4.1 like 4B)
- ERG (ETS transcription factor ERG)
- ERN1 (endoplasmic reticulum to nucleus signaling 1)
- FAM180A (family with sequence similarity 180 member A)
- FAP (fibroblast activation protein alpha)
- FBXO5 (F-box protein 5)
- FNIP2 (folliculin interacting protein 2)
- GDNF (glial cell derived neurotrophic factor)
- GUF1 (GUF1 homolog, GTPase)
- HECW1 (HECT, C2 and WW domain containing E3 ubiquitin protein ligase 1)
- HMGN2P46 (high mobility group nucleosomal binding domain 2 pseudogene 46)
- HNRNPR (heterogeneous nuclear ribonucleoprotein R)
- HSPA8 (heat shock protein family A (Hsp70) member 8)
- IFT20 (intraflagellar transport 20)
- IP6K2 (inositol hexakisphosphate kinase 2)
- JOSD1 (Josephin domain containing 1)
- KANK1 (KN motif and ankyrin repeat domains 1)
- KCTD18 (potassium channel tetramerization domain containing 18)
- KCTD7 (potassium channel tetramerization domain containing 7)
- KEL (Kell metallo-endopeptidase)
- KLF15 (Kruppel like factor 15)
- KLF4 (Kruppel like factor 4)
- KLHL5 (kelch like family member 5)
- LMOD3 (leiomodin 3)
- LOC771552 (cytosolic phospholipase A2 epsilon-like)
- LRIG3 (leucine rich repeats and immunoglobulin like domains 3)
- LRRFIP1 (LRR binding FLII interacting protein 1)
- LRRIQ4 (leucine rich repeats and IQ motif containing 4)
- MIPOL1 (mirror-image polydactyly 1)
- MKKS (MKKS centrosomal shuttling protein)
- MMD (monocyte to macrophage differentiation associated)
- MON2 (MON2 homolog, regulator of endosome-to-Golgi trafficking)
- MYNN (myoneurin)
- NCOA7 (nuclear receptor coactivator 7)
- NEDD9 (neural precursor cell expressed, developmentally down-regulated 9)
- NFATC3 (nuclear factor of activated T-cells 3)
- NKAIN4 (Na+/K+ transporting ATPase interacting 4)
- NOL4 (nucleolar protein 4)
- PDE7A (phosphodiesterase 7A)
- PKD2 (polycystin 2, transient receptor potential cation channel)
- PLK2 (polo like kinase 2)
- PLPPR4 (phospholipid phosphatase related 4)
- PPM1G (protein phosphatase, Mg2+/Mn2+ dependent 1G)
- PREX1 (phosphatidylinositol-3,4,5-trisphosphate dependent Rac exchange factor 1)
- PTGR2 (prostaglandin reductase 2)
- PTPN3 (protein tyrosine phosphatase, non-receptor type 3)
- RABEP1 (rabaptin, RAB GTPase binding effector protein 1)
- RAP1B (RAP1B, member of RAS oncogene family)
- RCAN3 (RCAN family member 3)
- RHOJ (ras homolog family member J)
- SAFB (scaffold attachment factor B)
- SH3BGRL (SH3 domain binding glutamate rich protein like)
- SKA2 (spindle and kinetochore associated complex subunit 2)
- SLC22A16 (solute carrier family 22 member 16)
- SLC38A2 (solute carrier family 38 member 2)
- SLC39A9 (solute carrier family 39 member 9)
- SMAP1 (small ArfGAP 1)
- SPRED1 (sprouty related EVH1 domain containing 1)
- STAP1 (signal transducing adaptor family member 1)
- STX19 (syntaxin 19)
- SYNCRIP (synaptotagmin binding cytoplasmic RNA interacting protein)
- TCEB1 (transcription elongation factor B subunit 1)
- TCF12 (transcription factor 12)
- TIMM22 (translocase of inner mitochondrial membrane 22)
- TMED10 (transmembrane p24 trafficking protein 10)
- TMEM163 (transmembrane protein 163)
- TMEM243 (transmembrane protein 243)
- TMEM254 (transmembrane protein 254)
- TMEM97 (transmembrane protein 97)
- TNFRSF1B (TNF receptor superfamily member 1B)
- TPR (translocated promoter region, nuclear basket protein)
- TWF1 (twinfilin actin binding protein 1)
- U2SURP (U2 snRNP associated SURP domain containing)
- UBTD2 (ubiquitin domain containing 2)
- USP12 (ubiquitin specific peptidase 12)
- WDR47 (WD repeat domain 47)
- XKR6 (XK related 6)
- ZBTB43 (zinc finger and BTB domain containing 43)
- ZCCHC24 (zinc finger CCHC-type containing 24)
- ZNF106 (zinc finger protein 106)
- ZNF236 (zinc finger protein 236)
- ZNF652 (zinc finger protein 652)

Predicted targets, score 90 to 100 (53):
ALG12 ARC ARHGEF3 ASAP1 ATP6V1B2 ATVR1 BTAF1 CAP1 CDYL CLTC CTDSPL2 DDX20 DLG1 DSTN EML4 FAM149B1 FAM217B GCLC GLCCI1 GLCE GNPDA2 GUCY1A2 JADE2 LOC101751545 NAALADL2
NPY NRCAM NUDT7 PABPC1 PDIK1L PHF6 PIK3C2A PIM3 PTMA PTPRG RAB43 RAB9A ROR1 SLC25A25 SMARCA1 SRGAP1 SYBU SYT1 THRB TMCC1 TOMM70 TTPA USP31 WDR48 WHSC1
XPO6 YWHAB ZNF326

Transcript models since retired from RefSeq, score 80 or more (134):
XM_015280152 XM_015280175 XM_004947065 XM_015295051 XM_015280850 XM_004938325 XM_015280706 XM_015278775 XM_015302099 XM_015300252 XM_004935191 XM_015289289 XM_004949394 XM_015280154 XM_004942479 XM_015296708 XM_004947063 XM_015278844 XM_015280228 XM_015289284 XM_015283742 XM_015279889 XM_015283456 XM_015278895 XM_015280371
XM_015298876 XM_004942477 XM_015288544 XM_428156 XM_015282619 XM_004940450 XM_015290133 XM_015280166 XM_004947066 XM_015289280 XM_015289500 XM_004947068 XM_004942475 XM_015300256 XM_015280202 XM_015295035 XM_015279875 XM_015292115 XM_004943816 XM_004942473 XM_015280179 XM_004942471 XM_015280169 XM_015292210 XM_015281621
XM_015293361 XM_004935194 XM_003643207 XM_015295050 XM_015289285 XM_015281322 XM_015292212 XM_004942486 XM_004943933 XM_015290127 XM_015291885 XM_015289282 XM_015280167 XM_004942478 XM_015281620 XM_015295043 XM_015292590 XM_015282415 XM_015295038 XM_015292114 XM_015283859 XM_015278687 XM_015290596 XM_015295048 XM_015286513
XM_015281323 XM_015290132 XM_004942474 XM_004947062 XM_015280741 XM_015292024 XM_015289291 XM_015281325 XM_015296714 XM_015280157 XM_015299724 XM_015289287 XM_004942480 XM_015290131 XM_421038 XM_015289286 XM_015295052 XM_015292589 XM_418870 XM_015296712 XM_015296703 XM_015280182 XM_015283860 XM_015289283 XM_425161
XM_015280515 XM_015280178 XM_015294116 XM_015280180 XM_015280165 XM_015289288 XM_004943815 XM_015283741 XM_015278728 XM_004947064 XM_004942472 XM_015280683 XM_015280177 XM_015281617 XM_004942481 XM_015294701 XM_015281619 XM_015283465 XM_015280168 XM_015290134 XM_015299723 XM_015280580 XM_015296705 XM_004942482 XM_015289276
XM_015292209 XM_015292936 XM_015292214 XM_015291599 XM_015295054 XM_015285667 XM_015295049 XM_015296702 XM_015281326
